Organism: Mus musculus
Source: Rat Genome Database disease ontology annotations
Evidence codes: IAGP association of genotype and phenotype; ISO sequence orthology

Genes annotated directly (1):
- Aprt (adenine phosphoribosyl transferase): IAGP from MouseDO; ISO from CTD; ISO from OMIM; 1 more

Disease: adenine phosphoribosyltransferase deficiency
A purine-pyrimidine metaobolic disorder characterized by the formation 2,8-dihydroxyadenine stones and renal failure secondary to intratubular crystalline precipitation and has material basis in homozygous or compound heterozygous mutation in the gene encoding adenine phosphoribosyltransferase (APRT) on chromosome 16q24.
Identifier: DOID:0060350
Synonyms: 2,8-Dihydroxyadenine Urolithiasis; 2,8-Dihydroxyadeninuria; APRTD; APRT Deficiency; APRT-RELATED CONDITION; APRT-RELATED DISORDERS
Parent terms: is a autosomal recessive disease; is a urolithiasis; is a purine-pyrimidine metabolic disorder
